Organism: Homo sapiens
Source: Human Phenotype Ontology gene annotations

Genes with this phenotype in their diseases (1):
- LOX (lysyl oxidase): aortic aneurysm, familial thoracic 10 (OMIM:617168, 1/10)

Phenotype: Fusiform ascending tubular aorta aneurysm
A concentric abnormal localized widening (dilatation) of the ascending tubular aorta that involves the full circumference of the vessel wall.
Identifier: HP:0031643
Parent terms: is a Ascending tubular aorta aneurysm
